Organism: Homo sapiens
Source: miEAA, miRWalk GO mature

microRNAs (22):
- hsa-let-7c-5p
- hsa-miR-149-5p
- hsa-let-7b-5p
- hsa-miR-124-3p
- hsa-miR-1296-5p
- hsa-miR-320a-3p
- hsa-miR-193b-3p
- hsa-miR-335-5p
- hsa-miR-122-5p
- hsa-miR-26b-5p
- hsa-miR-484
- hsa-miR-324-3p
- hsa-miR-98-5p
- hsa-miR-223-3p
- hsa-miR-331-3p
- hsa-miR-877-3p
- hsa-miR-21-5p
- hsa-miR-18a-3p
- hsa-miR-9-5p
- hsa-miR-93-5p
- hsa-miR-1-3p
- hsa-miR-92a-3p

microRNA set: GO0030220 platelet formation
